# microtubule cytoskeleton organization

Organism: Canis lupus familiaris
Source: Gene Ontology annotations
Aspect: biological process
Further genes annotated only to more specific terms: 333
Evidence codes: IBA biological aspect of ancestor; IEA electronic annotation; ISS sequence or structural similarity

A process that is carried out at the cellular level which results in the assembly, arrangement of constituent parts, or disassembly of cytoskeletal structures comprising microtubules and their associated proteins.

Genes annotated directly (1):
- GAPDH (glyceraldehyde-3-phosphate dehydrogenase): involved in, ISS

Genes annotated directly: involved in, IEA (65):
A0A8I3MLJ8, A0A8I3MLK3, A0A8I3S0P2, APC2, AURKA, BBS4, CAMSAP2, CAMSAP3, CDK5RAP2, CFAP100, CLASP1, CLASP2, CSTPP1, CUL7, CUL9, DISC1, DOCK7, DST, EML3, FER, GAS2L3, KATNA1, KATNAL1, LOC100683373, LOC119864915,
LOC119868166, LOC479047, MAP10, MAP1A, MAP6, MAP6D1, MAPT, NAV3, NIM1K, NUAK1, NUAK2, PARD3, PCNT, PHLDB2, SSNA1, TACC1, TACC2, TACC3, TBCD, TEDC2, TOGARAM1, TPGS1, TSSK1, TSSK2, TSSK3,
TSSK4, TSSK6, TTBK2, TTL, TTLL1, TTLL5, TTLL6, TUBGCP2, TUBGCP3, TUBGCP4, TUBGCP5, TUBGCP6, ULK4, UXT, ZPR1

Genes annotated directly: involved in, IBA; IEA (34):
EML4, MAP2, MARK2, TUBD1, OBSL1, PPP2R3C, KIFBP, CCDC8, EML2, HAUS6, MAP4, TUBB3, TTLL9, TBCE, CCDC170, MARK3, TSSK5, TUBE1, DYNC1LI2, ATXN7, MARK4, TTLL11, SPATA7, TOGARAM2, TUBA1B,
CGN, SIK1, SIK3, TTLL7, PARD3B, TTLL4, EML1, TTLL2, DYNC1LI1

Genes annotated directly: involved in, IEA; IBA (7):
- MAP1B (microtubule associated protein 1B)
- MAP1S (microtubule associated protein 1S)
- MAP7 (microtubule associated protein 7)
- MAP7D1 (MAP7 domain containing 1)
- MAP7D2 (MAP7 domain containing 2)
- MAP7D3 (MAP7 domain containing 3)
- PRC1 (protein regulator of cytokinesis 1)

Genes annotated directly: involved in, IBA (23):
- A0A8I3NAH7
- A0A8I3NMZ8
- A0A8I3RQM8
- CALML4 (calmodulin like 4)
- CALML5 (calmodulin like 5)
- CALML6 (calmodulin like 6)
- CDC14A (cell division cycle 14A)
- CETN1 (centrin 1)
- CETN2 (centrin 2)
- CETN4 (centrin 4)
- DCLK2 (doublecortin like kinase 2)
- LOC477570 (tubulin alpha-3 chain)
- LOC608051 (tubulin alpha-3 chain)
- LOC610636 (tubulin alpha-1B chain)
- TBCC (tubulin folding cofactor C)
- TBCEL (tubulin folding cofactor E like)
- TUBA4A (tubulin alpha 4a)
- TUBA5 (tubulin alpha 5)
- TUBA8 (tubulin alpha 8)
- TUBAL3 (tubulin alpha like 3)
- TUBB1 (tubulin beta 1 class VI)
- TUBB4A (tubulin beta 4A class IVa)
- TUBB6 (tubulin beta 6 class V)

Identifier: GO:0000226
Synonyms: microtubule cytoskeleton organisation
Parent terms: is a cytoskeleton organization; is a microtubule-based process
Child terms with annotated genes: microtubule bundle formation (105); microtubule nucleation (22); spindle organization (133); modulation of microtubule cytoskeleton involved in cerebral cortex radial glia guided migration (3); establishment or maintenance of microtubule cytoskeleton polarity (4); microtubule organizing center organization (74); microtubule polymerization or depolymerization (44); cytoplasmic microtubule organization (46); microtubule anchoring (16); microtubule severing (8); establishment of spindle localization (42); microtubule cytoskeleton organization involved in establishment of planar polarity (1); microtubule cytoskeleton organization involved in mitosis (115)
